Organism: Homo sapiens
Source: Harmonizome dataset TISSUES Text-mining Tissue Protein Expression Evidence Scores
Set type: tissue
Association: protein-tissue associations from automated text-mining of biomedical literature
Measurement: association by text-mining

Genes (63):
- SCN10A (sodium voltage-gated channel alpha subunit 10)
- F8 (coagulation factor VIII)
- JPH4 (junctophilin 4)
- COL4A1 (collagen type IV alpha 1 chain)
- LVRN (laeverin)
- ABRA (actin binding Rho activating protein)
- TMTC1 (transmembrane O-mannosyltransferase targeting cadherins 1)
- EXOC2 (exocyst complex component 2)
- CLCN2 (chloride voltage-gated channel 2)
- CNR1 (cannabinoid receptor 1)
- EBF1 (EBF transcription factor 1)
- ANGPTL6 (angiopoietin like 6)
- LTF (lactotransferrin)
- SCO2 (synthesis of cytochrome C oxidase 2)
- COL4A2 (collagen type IV alpha 2 chain)
- NUTM1 (NUT midline carcinoma family member 1)
- CDO1 (cysteine dioxygenase type 1)
- SLC67A1 (solute carrier family 67 member 1)
- PGRMC1 (progesterone receptor membrane component 1)
- IGLL5 (immunoglobulin lambda like polypeptide 5)
- PDS5B (PDS5 cohesin associated factor B)
- SIX4 (SIX homeobox 4)
- NKX6-2 (NK6 homeobox 2)
- MON1A (MON1 vesicular trafficking associated A)
- MARCHF7 (membrane associated ring-CH-type finger 7)
- IL31RA (interleukin 31 receptor A)
- TBX1 (T-box transcription factor 1)
- ACD (ACD shelterin complex subunit and telomerase recruitment factor)
- PKM (pyruvate kinase M1/2)
- KCNAB2 (potassium voltage-gated channel subfamily A regulatory beta subunit 2)
- DACH1 (dachshund family transcription factor 1)
- NKX2-5 (NK2 homeobox 5)
- MYO7A (myosin VIIA)
- NMT1 (N-myristoyltransferase 1)
- BDKRB1 (bradykinin receptor B1)
- DMRT1 (doublesex and mab-3 related transcription factor 1)
- JMJD6 (jumonji domain containing 6, arginine demethylase and lysine hydroxylase)
- ALPP (alkaline phosphatase, placental)
- IL32 (interleukin 32)
- BANF1 (barrier to autointegration nuclear assembly factor 1)
- SIX1 (SIX homeobox 1)
- ACHE (acetylcholinesterase (Yt blood group))
- EEF1A1P6 (eukaryotic translation elongation factor 1 alpha 1 pseudogene 6)
- HP (haptoglobin)
- HPR (haptoglobin-related protein)
- ITGA2 (integrin subunit alpha 2)
- H3-7 (H3.7 histone (putative))
- EEF1A1 (eukaryotic translation elongation factor 1 alpha 1)
- H3-3A (H3.3 histone A)
- H3-3B (H3.3 histone B)
- PAX8 (paired box 8)
- PIDD1 (p53-induced death domain protein 1)
- FAAH (fatty acid amide hydrolase)
- B3GAT1 (beta-1,3-glucuronyltransferase 1)
- FOSB (FosB proto-oncogene, AP-1 transcription factor subunit)
- ISL1 (ISL LIM homeobox 1)
- CCKAR (cholecystokinin A receptor)
- ADCY2 (adenylate cyclase 2)
- PPP1R12A (protein phosphatase 1 regulatory subunit 12A)
- CCKBR (cholecystokinin B receptor)
- RARA (retinoic acid receptor alpha)
- LMNA (lamin A/C)
- TUBA1A (tubulin alpha 1a)

Gene set: siphon
Any of various tubular organs in animals and especially mollusks or arthropods that are used for drawing in or ejecting fluids. (BRENDA Tissue and Enzyme Source Ontology, BTO_0002056)
